microRNA set: YWHAB
Species: Homo sapiens
Database: miEAA, NPInter precursor

microRNAs (10):
- hsa-mir-1301
- hsa-mir-148a
- hsa-mir-148b
- hsa-mir-181c
- hsa-mir-181d
- hsa-mir-216b
- hsa-mir-32
- hsa-mir-448
- hsa-mir-6766
- hsa-mir-6807
